Organism: Canis lupus familiaris
Source: Gene Ontology annotations
Aspect: biological process
Evidence codes: IEA electronic annotation

Genes annotated directly (3):
- CITED2 (Cbp/p300 interacting transactivator with Glu/Asp rich carboxy-terminal domain 2): involved in, IEA
- GPR68 (G protein-coupled receptor 68): involved in, IEA
- P2RX4 (purinergic receptor P2X 4): involved in, IEA

Further genes annotated to more specific terms (12):
- SMAD6 (SMAD family member 6)
- KLF2 (KLF transcription factor 2)
- HDAC3 (histone deacetylase 3)
- SMAD7 (SMAD family member 7)
- ABCA1 (ATP binding cassette subfamily A member 1)
- SOCS5 (suppressor of cytokine signaling 5)
- ASS1 (argininosuccinate synthase 1)
- PLEC (plectin)
- NFE2L2 (NFE2 like bZIP transcription factor 2)
- HAS2 (hyaluronan synthase 2)
- PKD2 (polycystin 2, transient receptor potential cation channel)
- MAPK7 (mitogen-activated protein kinase 7)

GO term: response to fluid shear stress
Any process that results in a change in state or activity of a cell or an organism (in terms of movement, secretion, enzyme production, gene expression, etc.) as a result of a fluid shear stress stimulus. Fluid shear stress is the force acting on an object in a system where the fluid is moving across a solid surface.
Identifier: GO:0034405
Parent terms: is a response to stress
Child terms with annotated genes: response to laminar fluid shear stress (7); cellular response to fluid shear stress (9)
